# protein localization to cell cortex of cell tip

Organism: Schizosaccharomyces pombe
Source: Gene Ontology annotations
Aspect: biological process
Evidence codes: IMP mutant phenotype

A process in which a protein is transported to, or maintained in, the cell cortex of the cell tip.

Genes annotated directly (3):
- ypt3 (Rab11 family GTPase Ypt3): involved in, IMP (has input sec2) PMID:27630265
- myo52 (myosin type V): involved in, IMP (has input for3) PMID:23051734
- tea1 (cell end marker Tea1): involved in, IMP (has input pom1) PMID:12034771; IMP (has input tip1) PMID:12034771; IMP (has input tea2) PMID:12034771; IMP (has input end4) PMID:15827087

Identifier: GO:1990896
Parent terms: is a protein localization to cell cortex; is a protein localization to cell tip
